# Weill-Marchesani syndrome 2, dominant

Organism: Homo sapiens
Source: GenCC gene-disease validity submissions

Genes (1):
- FBN1 (fibrillin 1): strong (autosomal dominant, Labcorp Genetics (formerly Invitae)) PMID:12525539 PMID:21683322; strong (autosomal dominant, G2P) PMID:8406497 PMID:12525539

Identifier: MONDO:0012013
